Gene list: amh
Organism: Homo sapiens
Source: Harmonizome dataset GeneRIF Biological Term Annotations
Set type: biological term
Association: gene-biological term associations from literature-supported statements describing functions of genes
Measurement: association by literature curation
anti-Mullerian hormone. Anti-Mullerian hormone is a member of the transforming growth factor-beta gene family which mediates male sexual differentiation. Anti-Mullerian hormone causes the regression of Mullerian ducts which would otherwise differentiate into the uterus and fallopian tubes. Some mutations in the anti-Mullerian hormone result in persistent Mullerian duct syndrome. [provided by RefSeq, Jul 2008] (NCBI Entrez Gene Database, 268)

Genes (15):
AMH, AMHR2, BMP15, BRCA1, BRCA2, FMR1, GDF9, GH1, INHBA, INHBB, INSL3, LHCGR, NR5A1, SOX9, TGFB1
